PLAAT2 (Homo sapiens): relations recorded in curated interaction databases

PLAAT2 interacts with ASPH (IntAct/BioGRID) [PMID 32296183]; BTBD1 (BioGRID) [PMID 33961781]; COPS2 (BioGRID) [PMID 33961781]; COPS7A (BioGRID) [PMID 33961781]; GHITM (BioGRID) [PMID 33961781]; HPCAL1 (IntAct/BioGRID) [PMID 32296183]; NCALD (IntAct/BioGRID) [PMID 32296183]; RABGAP1 (BioGRID) [PMID 33961781]; SCAF8 (BioGRID) [PMID 33961781]; UBAC1 (IntAct/BioGRID) [PMID 32296183]; UBQLN1 (IntAct/BioGRID) [PMID 32296183]; UBQLN2 (IntAct/BioGRID) [PMID 32296183].